Organism: Homo sapiens
Source: ChEA3, GTEx co-expression library
Content: the 300 genes whose expression follows the factor's most closely across GTEx samples

Co-expressed genes (300):
ZNF430, ZNF681, PHF6, ZNF431, INCENP, FIGNL1, ZNF66, ATAD5, MTBP, ZNF738, MSH2, MREG, CNOT6, PUS7L, USP48, SMARCAD1, ZNF92, LINC01572, CSTF2, ZNF286A, CAND1, ZNF519, INTS2, PPAT, ZNF737,
RFC5, GLMN, PMS2, ZNF726, ZNF675, IKZF2, QSER1, ZNF724, THOC3, AARS2, AP1S3, RFC3, KRABD5, MCM3AP-AS1, CCNF, EML5, ZFP30, HS3ST1, DNAJC9, HELLS, ABLIM1, WDHD1, GTF2H3, NUDT21, POLQ,
GTF3C4, CDC23, B4GALT6, ZNF770, BMAL2, SAMD10, ESPL1, POMK, PAXIP1, ZNF426, CKAP2, LINC02210, RBAK, ZNF551, TAS2R4, MTPN, BRCC3, ZNF625, BDP1, MAPK8, UBXN7, ZDHHC21, AASDH, ZNF221, RHNO1,
SGPP2, RUMY2, RAD54B, CARNMT1, SLC9A7, HNRNPA1, TICRR, SPTLC1, GSTCD, RUMY1, POP1, LEO1, RUMY4, MAD2L1, SF3B3, ZC3HAV1L, SLX4IP, SMC4, ERCC6L, XRCC2, ZNF138, ZNF283, CIP2A, LINC02449, HPDL,
ZNF28, TUBGCP4, RELCH, SART3, MKI67, KIF20B, TFDP1, MCM4, PALB2, MAP3K9, ZNF90, PANK3, ZDHHC13, PDIK1L, NUSAP1, TMEM68, ZBED4, ZBTB33, CCNG2, CRYBG1, MAPK6, STX18-AS1, NEIL3, NKAPP1, SASS6,
C4orf33, ZIK1, BPTF, FANCG, TTC9, PROX2, TMPO, RGS17, ANAPC1, ZNF530, ADGRF3, SLC25A17, GLCE, MBLAC2, N4BP3, RAD51AP1, TCF19, KIF11, ZNF493, POLE2, CCNA2, NKAPD1, PDS5A, MUC21, ASPM,
TMPRSS11B, USP45, FANCB, GOLGA8A, ZNF223, EXOSC2, CDS1, FBXO5, MCM2, YEATS2, ZNF695, E2F7, KIF14, RPAP2, ESCO2, ZNF492, POLR3G, ZNF253, NUP205, ZNF207, KHDRBS1, BORA, RASGRP1, EXO1, TCERG1,
MTX3, STIL, RAD18, PADI1, ALG10, UPF3B, TOP2B, PRIM1, ZNF544, ZNF260, VHL, DDX6, VARS2, CDK1, NDC1, JMJD7, ZNF468, PGAM1, ZNF45, PAICS, SMC2, IL12A, CENPA, ZNF337, TP73,
SPIN3, LMNB2, ECM1, AVL9, PRR11, SPC25, SGO1, IREB2, KHSRP, PRC1, TIAM1, CPSF6, ZNF772, FAM111B, NCR3LG1, ZNF549, EMP1, CENPK, ZGRF1, CCNB1, MED23, ZNF497, CENPE, KDM2B, WASIR2,
MELK, CRNN, KIFC1, NRAS, TSPAN5, KCND2, ZNF382, KIF18B, RAB3GAP2, CENPI, ERO1A, EED, STXBP5L, NHLH2, ALG10B, HCG25, PCNA, CPNE3, TONSL, SKA1, CKAP2L, USP49, MKRN2OS, KDM4A, MEX3A,
NPM1, ZNF816, ZFP69B, GINS4, NCAPG, FKTN, KRT4, STARD4-AS1, CENPF, AMMECR1, MTMR1, FAT2, DSCC1, LINC00630, ZNF721, MACC1, ZSCAN23, GPD2, PFAS, STAM-DT, TRMT9B, DGUOK-AS1, RRM2, TARBP1, ZSCAN12,
ZNF225, PRPSAP2, FEN1, DCAF17, FALEC, TOPBP1, MTERF4, TCF20, SPRR3, RMI2, NR1H2, VSIG10L, CAMK4, GPR78, HMGA1, SKP2, ARHGAP11A, ZNF749, LIN54, PCLAF, MTF2, TBC1D31, NONO, ZNF776, ZNF185

Transcription factor: ZNF714 (zinc finger protein 714)
